CTSB
Homo sapiens, miEAA, miRTarBase mature

microRNAs (25):
hsa-miR-1271-5p, hsa-miR-1294, hsa-miR-183-5p, hsa-miR-2053, hsa-miR-218-5p, hsa-miR-27b-3p, hsa-miR-3149, hsa-miR-3672, hsa-miR-377-5p, hsa-miR-411-5p, hsa-miR-4291, hsa-miR-4310, hsa-miR-4710, hsa-miR-4735-5p, hsa-miR-4775, hsa-miR-502-5p, hsa-miR-590-3p, hsa-miR-6086, hsa-miR-655-5p, hsa-miR-6864-3p, hsa-miR-7157-5p, hsa-miR-7854-3p, hsa-miR-92a-3p, hsa-miR-944, hsa-miR-96-5p
